GO term: phosphatidylinositol phosphate phosphatase activity
Species: Xenopus laevis
Database: Gene Ontology annotations
Description: Catalysis of the reaction: phosphatidylinositol phosphate(n) + H2O = phosphatidylinositol phosphate(n-1) + phosphate. This reaction is the removal of a phosphate group from a phosphatidylinositol phosphate.
Identifier: GO:0052866
Synonyms: phosphoinositide phosphatase activity
Parent terms: is a phosphatase activity
Child terms with annotated genes: phosphatidylinositol bisphosphate phosphatase activity (25); phosphatidylinositol trisphosphate phosphatase activity (8); phosphatidylinositol phosphate 5-phosphatase activity (11); phosphatidylinositol phosphate 4-phosphatase activity (7); phosphatidylinositol monophosphate phosphatase activity (8)
Aspect: molecular function
Evidence codes: IEA electronic annotation

Genes annotated directly (2):
- mtmr1.L (myotubularin related protein 1 L homeolog): enables, IEA
- mtmr7.L (myotubularin related protein 7 L homeolog): enables, IEA

Further genes annotated to more specific terms (29):
fig4.L inpp4a.L inpp4a.S inpp5b.L inpp5d.L inpp5d.S inpp5j.L inppl1a.L inppl1b.L mtm1.L mtm1.S mtmr14.S mtmr2.L mtmr2.S mtmr3.L mtmr3.S mtmr4.L mtmr4.S ocrl.L ocrl.S pip4p1.L pip4p1.S pip4p2.L pip4p2.S pten.L
pten.S sacm1l.L synj1.L synj1.S
